Organism: Mus musculus
Source: Gene Ontology annotations
Aspect: molecular function
Evidence codes: IBA biological aspect of ancestor; IEA electronic annotation; ISO sequence orthology; ISS sequence or structural similarity

Genes annotated directly (1):
- Qdpr: enables, IEA; ISS; IBA; ISO

GO term: 6,7-dihydropteridine reductase activity
Catalysis of the reaction: NAD(P)+ + 5,6,7,8-tetrahydropteridine = NAD(P)H + H+ + 6,7-dihydropteridine.
Identifier: GO:0004155
Synonyms: dihydropteridine reductase activity
Parent terms: is a oxidoreductase activity, acting on the CH-NH group of donors, NAD or NADP as acceptor
